# large adult Pdf neuron of abdominal neuromere

Organism: Drosophila melanogaster
Source: Alliance of Genome Resources curated wild-type expression

Adult Pdf neuron of the abdominal neuromere with a larger cell body than the small Pdf neurons that are located more posteriorly (Helfrich-Forster, 1997).

Genes expressed here (2):
- Pdf (Pigment-dispersing factor): (adult stage, immunohistochemistry) PMID:8276996
- Ugt36A1 (UDP-glycosyltransferase family 36 member A1): (adult stage, in situ reporter) PMID:20011537

Identifier: FBbt:00100184
Parent terms: is a Pdf neuron of abdominal neuromere
